GO term: fatty acid binding
Species: Danio rerio
Database: Gene Ontology annotations
Description: Binding to a fatty acid, an aliphatic monocarboxylic acids liberated from naturally occurring fats and oils by hydrolysis.
Identifier: GO:0005504
Parent terms: is a lipid binding; is a monocarboxylic acid binding
Child terms with annotated genes: long-chain fatty acid binding (1)
Aspect: molecular function
Evidence codes: IBA biological aspect of ancestor; IEA electronic annotation; ISS sequence or structural similarity

Genes annotated directly (3):
- acox3 (acyl-CoA oxidase 3, pristanoyl): enables, IEA
- fabp1a (fatty acid binding protein 1a, liver): enables, IBA; ISS PMID:16857010
- fabp1b.1 (fatty acid binding protein 1b, tandem duplicate 1): enables, IBA; ISS PMID:16857010

Genes annotated directly: enables, IBA (7):
rbp7a apoc1 rbp1.1 fabp10b fabp10a acoxl fabp1b.2

Further genes annotated to more specific terms (1):
tmem175
